Organism: Mus musculus
Source: Alliance of Genome Resources curated wild-type expression
Aspect: anatomical structure

Genes expressed here (36):
- Adipoq (adiponectin, C1Q and collagen domain containing): (TS28, RT-PCR) PMID:18787108
- Arglu1 (arginine and glutamate rich 1): (TS28, RT-PCR) PMID:30698747
- Arl13b (ADP-ribosylation factor-like 13B): (TS28, immunohistochemistry) PMID:36693320
- BC106175 (cDNA sequence BC106175): (TS28, northern) PMID:12652657
- C1qtnf9 (C1q and tumor necrosis factor related protein 9): (TS28, RT-PCR) PMID:18787108
- Cebpa (CCAAT/enhancer binding protein alpha): (TS28, northern) PMID:10982846
- Cebpb (CCAAT/enhancer binding protein beta): (TS28, northern) PMID:10982846
- Cfd (complement factor D): (TS28, northern) PMID:10982846
- Ctsk (cathepsin K): (TS28, northern) PMID:12652657; (TS28, western) PMID:12652657
- Fabp4 (fatty acid binding protein 4, adipocyte): (TS28, RT-PCR) PMID:28052263; (TS28, northern) PMID:10982846
- Fasn (fatty acid synthase): (TS28, northern) PMID:10982846
- Fgf21 (fibroblast growth factor 21): (TS28, RT-PCR) PMID:28336912
- Fto (FTO alpha-ketoglutarate dependent dioxygenase): (TS28, RT-PCR) PMID:18256137
- Igf2bp2 (insulin-like growth factor 2 mRNA binding protein 2): (TS28, western) PMID:21576258
- Lep (leptin): (TS28, northern) PMID:10982846
- Noc4l (NOC4 like): (TS28, RT-PCR) PMID:28012024
- Nr3c1 (nuclear receptor subfamily 3, group C, member 1): (TS28, RT-PCR) PMID:30698747
- Pdgfra (platelet derived growth factor receptor, alpha polypeptide): (TS28, immunohistochemistry) PMID:36693320
- Pdzk1 (PDZ domain containing 1): (TS28, northern) PMID:12652657
- Pparg (peroxisome proliferator activated receptor gamma): (TS28, RT-PCR) PMID:28052263; (TS28, western) PMID:28052263; 1 more
- Ppargc1a (peroxisome proliferative activated receptor, gamma, coactivator 1 alpha): (TS28, RT-PCR) PMID:20399150
- Rbp1 (retinol binding protein 1, cellular): (TS28, northern) PMID:11022035
- Rbp7 (retinol binding protein 7, cellular): (TS28, northern) PMID:11022035
- Rbpms (RNA binding protein gene with multiple splicing): (TS28, RT-PCR) PMID:40602408
- Rbpms2 (RNA binding protein with multiple splicing 2): (TS28, RT-PCR) PMID:40602408
- Rpgrip1l (Rpgrip1-like): (TS28, RT-PCR) PMID:18256137
- Scd1 (stearoyl-Coenzyme A desaturase 1): (TS28, northern) PMID:10982846
- Slc2a4 (solute carrier family 2 (facilitated glucose transporter), member 4): (TS28, northern) PMID:10982846
- Sncg (synuclein, gamma): (TS28, western) PMID:18424589
- Spata6 (spermatogenesis associated 6): (TS28, northern) PMID:12652657
- Srebf1 (sterol regulatory element binding transcription factor 1): (TS28, northern) PMID:10982846
- Tfe3 (transcription factor E3): (TS28, northern) PMID:12652657
- Ucp2 (uncoupling protein 2 (mitochondrial, proton carrier)): (TS28, RT-PCR) PMID:20399150
- Ucp3 (uncoupling protein 3 (mitochondrial, proton carrier)): (TS28, RT-PCR) PMID:20399150
- Vstm2a (V-set and transmembrane domain containing 2A): (TS28, RT-PCR) PMID:28052263; (TS28, western) PMID:28052263; 1 more
- Zfp106 (zinc finger protein 106): (TS28, western) PMID:9507006

Structure: epididymal fat pad
Identifier: EMAPA:35316
Parent terms: is a fat pad; part of epididymis
